# opioid peptide activity

Organism: Mus musculus
Source: Gene Ontology annotations
Aspect: molecular function
Evidence codes: IBA biological aspect of ancestor; IPI physical interaction; ISO sequence orthology

Naturally occurring peptide that is an opioid (any non-alkaloid having an opiate-like effect that can be reversed by naloxone or other recognized morphine antagonist). These include Leu- and Met-enkephalin, dynorphin and neoendorphin, alpha, beta, gamma and delta endorphins formed from beta-lipotropin, various pronase-resistant peptides such as beta casamorphin, and other peptides whose opiate-like action seems to be indirect.

Genes annotated directly (4):
- Cdc42ep2 (CDC42 effector protein 2): enables, IPI with Rhoq (has input Rhoq) PMID:10490598
- Pnoc (prepronociceptin): enables, IBA
- Pdyn (prodynorphin): enables, IBA
- Penk (preproenkephalin): enables, IBA; ISO

Identifier: GO:0001515
Parent terms: is a receptor ligand activity
